# Endothelial cell, Adrenal gland

Organism: Mus musculus
Source: CellMarker 2.0
Tissue: Adrenal gland
Condition: normal

Marker genes (5):
- Pecam1 (platelet/endothelial cell adhesion molecule 1): experiment (PMID 34493726)
- Sox18 (SRY (sex determining region Y)-box 18): experiment (PMID 34493726)
- Sox4 (SRY (sex determining region Y)-box 4): experiment (PMID 34493726)
- Tek (TEK receptor tyrosine kinase): experiment (PMID 34493726)
- Tie1 (tyrosine kinase with immunoglobulin-like and EGF-like domains 1): experiment (PMID 34493726)

Cell Ontology: CL:0000115
Papers: Single-nuclei transcriptomes from human adrenal gland reveal distinct cellular identities of low and high-risk neuroblastoma tumors. Nature communications 2021 (PMID 34493726)
